Organism: Homo sapiens
Source: DGIdb

Targets (7):
- CYP3A4 (cytochrome P450 family 3 subfamily A member 4): DTC
- OPRM1 (opioid receptor mu 1): agonist; GuideToPharmacology
- CYP2C19 (cytochrome P450 family 2 subfamily C member 19): DTC
- OPRK1 (opioid receptor kappa 1): agonist; GuideToPharmacology
- TSHR (thyroid stimulating hormone receptor): DTC
- CYP2C9 (cytochrome P450 family 2 subfamily C member 9): DTC
- CYP2D6 (cytochrome P450 family 2 subfamily D member 6 (gene/pseudogene)): DTC

Compound: ICI-199441
